# Jakstat signaling, Brain

Organism: Mus musculus
Source: singleCellBase
Tissue: Brain

Markers, PMID 32336197 (2):
- Stat1 (signal transducer and activator of transcription 1)
- Jak1 (Janus kinase 1)

Papers: Regulatory T Cells License Macrophage Pro-Resolving Functions During Atherosclerosis Regression
